# AM251

Organism: Homo sapiens
Source: Probes & Drugs

Targets (12):
- MAPT (microtubule associated protein tau): biochemical pActivity 4.6
- LMNA (lamin A/C): biochemical pActivity 5.4
- CYP3A4 (cytochrome P450 family 3 subfamily A member 4): biochemical pActivity 5.0
- CYP2C9 (cytochrome P450 family 2 subfamily C member 9): biochemical pActivity 5.7
- GPR55 (G protein-coupled receptor 55): agonist; biochemical pActivity 6.22; cellular pActivity 6.2
- GPR18 (G protein-coupled receptor 18): partial agonist; biochemical pActivity 4.02
- CYP2D6 (cytochrome P450 family 2 subfamily D member 6 (gene/pseudogene)): biochemical pActivity 5.4
- CYP2C19 (cytochrome P450 family 2 subfamily C member 19): biochemical pActivity 5.1
- CNR2 (cannabinoid receptor 2): biochemical pActivity 7.16
- CNR1 (cannabinoid receptor 1): biochemical pActivity 7.16
- NPSR1 (neuropeptide S receptor 1): biochemical pActivity 5.0
- CYP1A2 (cytochrome P450 family 1 subfamily A member 2): biochemical pActivity 4.8
